# mTOR Signaling Activation by Taste Sensor Receptors (Rodent Model)

Organism: Homo sapiens
Source: Enrichr library Elsevier Pathway Collection
Set type: genes taking part in a curated pathway
Resource: http://www.transgene.ru/disease-pathways/

Genes (34):
GNAI1, ULK1, MAPK1, AKT1S1, MTOR, TAS1R3, ITPR1, CASR, EIF4E, PLCB2, RPTOR, TRPM5, TAS1R2, MLST8, INS, RPS6, RPS6KA1, RASGRF1, EIF4EBP1, TAS2R1, ACE, STK11, SLC2A2, RAF1, RPS6KB1,
RHEB, GNA15, GNAT3, GNB1, SLC1A5, TAS1R1, MAP2K1, ATG13, GNG13
